# regulation of potassium ion transport (GO:0043266)

Organism: Homo sapiens
Source: miEAA, GO Annotations indirect mature

microRNAs (30):
- hsa-miR-6127
- hsa-miR-9-5p
- hsa-miR-8088
- hsa-miR-603
- hsa-miR-149-3p
- hsa-miR-218-5p
- hsa-miR-4739
- hsa-miR-5681a
- hsa-miR-6797-5p
- hsa-miR-26b-5p
- hsa-miR-6129
- hsa-miR-4756-5p
- hsa-miR-6785-5p
- hsa-miR-6730-5p
- hsa-miR-4728-5p
- hsa-miR-503-5p
- hsa-miR-766-5p
- hsa-miR-34a-5p
- hsa-miR-216b-3p
- hsa-miR-7106-5p
- hsa-miR-1321
- hsa-miR-8485
- hsa-miR-488-3p
- hsa-miR-6130
- hsa-miR-598-5p
- hsa-miR-1249-5p
- hsa-miR-6133
- hsa-miR-4510
- hsa-miR-6883-5p
- hsa-miR-4433b-3p
